FAMITINIB
Homo sapiens, DGIdb

Targets (7):
- FLT1 (fms related receptor tyrosine kinase 1): inhibitor; ChEMBL, TTD
- FLT3 (fms related receptor tyrosine kinase 3): inhibitor; ChEMBL
- FLT4 (fms related receptor tyrosine kinase 4): inhibitor; ChEMBL, TTD
- KDR (kinase insert domain receptor): inhibitor; ChEMBL, GuideToPharmacology, TTD
- KIT (KIT proto-oncogene, receptor tyrosine kinase): inhibitor; ChEMBL, GuideToPharmacology, TTD
- PDGFRA (platelet derived growth factor receptor alpha): inhibitor; ChEMBL, TTD
- PDGFRB (platelet derived growth factor receptor beta): inhibitor; ChEMBL, GuideToPharmacology, TTD
